autosomal dominant nonsyndromic deafness 70
Mus musculus, Alliance of Genome Resources disease annotations

An autosomal dominant nonsyndromic deafness that has material basis in mutation in the MCM2 gene on chromosome 3q21.

Identifier: DOID:0110592
Synonyms: autosomal dominant deafness 70; AUTOSOMAL DOMINANT NONSYNDROMIC HEARING LOSS 70; DEAFNESS, AUTOSOMAL DOMINANT 70; DFNA70; MCM2-related condition
Parent terms: is a autosomal dominant nonsyndromic deafness
Evidence codes: IEA electronic annotation

Associated genes (1):
- Mcm2 (minichromosome maintenance complex component 2): implicated via orthology, IEA based on MCM2 (Hsa)
